Organism: Mus musculus
Source: Mouse Genome Informatics, Mammalian Phenotype annotations of single-gene genotypes

Genes whose perturbation gives this phenotype (2):
- Chchd2 (coiled-coil-helix-coiled-coil-helix domain containing 2): Chchd2<tm1Noha>/Chchd2<tm1Noha> PMID:33631794
- Pla2g6 (phospholipase A2, group VI): Pla2g6<tm1.1Hlw>/Pla2g6<tm1.1Hlw> PMID:30088174

Phenotype: Lewy bodies
Intracytoplasmic eosinophilic neuronal inclusions seen especially in pigmented brainstem neurons and in the cortex; brainstem Lewy bodies consist of a dense core surrounded by a halo of 10-nm-wide radiating fibrils, the primary structural component of which is alpha-synuclein; cortical Lewy bodies are also composed of alpha-synuclein fibrils, but are less defined and lack halos; Lewy bodies are seen in Parkinson disease, Lewy body dementia and other forms of dementia
Identifier: MP:0014065
Parent terms: is a nervous system inclusion bodies
